# Norrin signaling pathway

Organism: Canis lupus familiaris
Source: Gene Ontology annotations
Aspect: biological process
Evidence codes: IEA electronic annotation

The series of molecular signals initiated by binding of the cysteine knot protein Norrin to a Frizzled 4 (Fzd4) family receptor on the surface of the target cell and ending with a change in cell state.

Genes annotated directly (2):
- FZD4 (frizzled class receptor 4): involved in, IEA
- LRP5 (LDL receptor related protein 5): involved in, IEA

Identifier: GO:0110135
Parent terms: is a cell surface receptor signaling pathway
